Organism: Caenorhabditis elegans
Source: Gene Ontology annotations
Aspect: biological process
Evidence codes: IBA biological aspect of ancestor; IDA direct assay; IEA electronic annotation

Genes annotated directly (3):
- cht-1 (putative endochitinase): involved in, IDA PMID:33691404; IBA; IEA
- cht-4 (GH18 domain-containing protein): involved in, IBA; IEA
- cht-3 (Chitinase-like protein C25A8.4): involved in, IBA

Genes annotated directly: involved in, IEA (7):
- T26F2.1 (Glycoside hydrolase family 19 catalytic domain-containing protein)
- R10D12.15 (Glycoside hydrolase family 19 catalytic domain-containing protein)
- lmd-4 (LysM domain-containing protein)
- cht-5 (Glycoside hydrolase family 19 catalytic domain-containing protein)
- cht-2 (GH18 domain-containing protein)
- lmd-5 (LysM Domain (peptidoglycan binding) protein)
- cht-6 (Glycoside hydrolase family 19 catalytic domain-containing protein)

GO term: chitin catabolic process
The chemical reactions and pathways resulting in the breakdown of chitin, a linear polysaccharide consisting of beta-(1->4)-linked N-acetyl-D-glucosamine residues.
Identifier: GO:0006032
Synonyms: beta-1,4-linked N-acetylglucosamine catabolic process; beta-1,4-linked N-acetylglucosamine catabolism; chitin breakdown; chitin catabolism; chitin degradation
Parent terms: is a aminoglycan catabolic process; is a chitin metabolic process; is a glucosamine-containing compound catabolic process
